dopaminergic neuron differentiation (GO:0071542)
Mus musculus, miEAA, GO Annotations indirect mature

microRNAs (112):
- mmu-miR-101a-3p
- mmu-miR-101b-3p
- mmu-miR-106a-5p
- mmu-miR-107-3p
- mmu-miR-1192
- mmu-miR-1195
- mmu-miR-1199-5p
- mmu-miR-124-3p
- mmu-miR-124-5p
- mmu-miR-125b-5p
- mmu-miR-126a-3p
- mmu-miR-126a-5p
- mmu-miR-129-5p
- mmu-miR-132-3p
- mmu-miR-133b-3p
- mmu-miR-140-5p
- mmu-miR-144-3p
- mmu-miR-145a-5p
- mmu-miR-146a-5p
- mmu-miR-148a-3p
- mmu-miR-149-5p
- mmu-miR-150-5p
- mmu-miR-15a-5p
- mmu-miR-16-5p
- mmu-miR-17-3p
- mmu-miR-17-5p
- mmu-miR-181a-5p
- mmu-miR-183-5p
- mmu-miR-1912-3p
- mmu-miR-1946a
- mmu-miR-1962
- mmu-miR-199a-5p
- mmu-miR-19a-3p
- mmu-miR-19b-3p
- mmu-miR-206-3p
- mmu-miR-20a-5p
- mmu-miR-20b-5p
- mmu-miR-210-3p
- mmu-miR-24-3p
- mmu-miR-26a-5p
- mmu-miR-27a-3p
- mmu-miR-27b-3p
- mmu-miR-298-5p
- mmu-miR-29b-3p
- mmu-miR-301b-3p
- mmu-miR-3065-5p
- mmu-miR-3076-5p
- mmu-miR-3082-5p
- mmu-miR-3089-5p
- mmu-miR-30e-5p
- mmu-miR-31-5p
- mmu-miR-324-5p
- mmu-miR-326-3p
- mmu-miR-329-3p
- mmu-miR-335-3p
- mmu-miR-340-5p
- mmu-miR-344d-3p
- mmu-miR-344e-3p
- mmu-miR-344g-3p
- mmu-miR-3470a
- mmu-miR-34b-5p
- mmu-miR-362-3p
- mmu-miR-362-5p
- mmu-miR-370-3p
- mmu-miR-381-3p
- mmu-miR-409-5p
- mmu-miR-410-3p
- mmu-miR-425-5p
- mmu-miR-466d-5p
- mmu-miR-466f-3p
- mmu-miR-466h-5p
- mmu-miR-466i-3p
- mmu-miR-466i-5p
- mmu-miR-466j
- mmu-miR-466k
- mmu-miR-466l-3p
- mmu-miR-466l-5p
- mmu-miR-466m-5p
- mmu-miR-466n-5p
- mmu-miR-467f
- mmu-miR-471-3p
- mmu-miR-485-5p
- mmu-miR-488-3p
- mmu-miR-493-3p
- mmu-miR-495-3p
- mmu-miR-499-5p
- mmu-miR-5101
- mmu-miR-539-3p
- mmu-miR-539-5p
- mmu-miR-546
- mmu-miR-582-5p
- mmu-miR-598-3p
- mmu-miR-665-3p
- mmu-miR-669a-3-3p
- mmu-miR-669a-3p
- mmu-miR-669b-5p
- mmu-miR-669f-3p
- mmu-miR-669m-5p
- mmu-miR-669o-3p
- mmu-miR-692
- mmu-miR-709
- mmu-miR-743a-3p
- mmu-miR-743b-3p
- mmu-miR-759
- mmu-miR-760-3p
- mmu-miR-7b-5p
- mmu-miR-804
- mmu-miR-876-5p
- mmu-miR-879-5p
- mmu-miR-9-5p
- mmu-miR-93-5p
- mmu-miR-98-5p
